Alcoholic Intoxication
Homo sapiens, Rat Genome Database disease ontology annotations

An acute brain syndrome which results from the excessive ingestion of ETHANOL or ALCOHOLIC BEVERAGES.

Identifier: DOID:9000499
Synonyms: Drunkenness; Drunkennesses
Parent terms: is a Alcohol-Related Disorders
Evidence codes: EXP inferred from experiment; IAGP association of genotype and phenotype; IEP expression pattern; ISO sequence orthology

Genes annotated directly (16):
- DRD2 (dopamine receptor D2): treatment, ISO PMID:28300818
- NPSR1 (neuropeptide S receptor 1): ISO PMID:19860802
- MIR182 (microRNA 182): sexual dimorphism, IEP PMID:32937997
- GDNF (glial cell derived neurotrophic factor): ISO PMID:24061482
- PER2 (period circadian regulator 2): EXP from CTD PMID:15608650
- ARC (activity regulated cytoskeleton associated protein): disease progression, ISO PMID:26708208
- MIR21 (microRNA 21): sexual dimorphism, IEP PMID:32937997
- MIR146A (microRNA 146a): sexual dimorphism, IEP PMID:32937997
- NTRK2 (neurotrophic receptor tyrosine kinase 2): ISO PMID:24061482
- FOS (Fos proto-oncogene, AP-1 transcription factor subunit): ISO PMID:12351928; ISO PMID:26727528
- NTRK1 (neurotrophic receptor tyrosine kinase 1): ISO PMID:19861148
- NGF (nerve growth factor): IEP PMID:18639986; ISO PMID:19861148
- NPS (neuropeptide S): ISO PMID:19860802
- BDNF (brain derived neurotrophic factor): ISO PMID:19861148
- NR3C1 (nuclear receptor subfamily 3 group C member 1): sexual dimorphism, IAGP PMID:20731635
- IFNG (interferon gamma): treatment, ISO PMID:9514301
